Organism: Homo sapiens
Source: Harmonizome dataset HuBMAP ASCT+B Augmented with RNA-seq Coexpression
Set type: cell type
Association: gene-cell type associations from curated genetic association studies
Measurement: association by various assays and literature curation

Genes (7):
CD4, CXCR5, FOXP3, IL2RA, ISG20, PDCD1, RPL17-C18orf32

Set: Spleen_CT1_T Follicular Regulatory Cell
